Relations of Homo sapiens SMIM11 in curated interaction databases, through Pathway Commons

SMIM11 interacts with APP (BioGRID) [PMID 21832049]; ASPH (IntAct/BioGRID) [PMID 32296183]; ATP5F1B (BioGRID) [PMID 33961781]; CERS4 (IntAct/BioGRID) [PMID 32296183]; COPB2 (BioGRID) [PMID 35271311]; COPE (BioGRID) [PMID 35271311]; COPZ1 (BioGRID) [PMID 35271311]; ELAVL1 (BioGRID) [PMID 19322201]; IFNGR2 (BioGRID) [PMID 33961781]; KLRC2 (BioGRID) [PMID 33961781]; LMNA (BioGRID) [PMID 24623722]; MT1HL1 (IntAct/BioGRID) [PMID 30021884]; TMBIM4 (IntAct) [PMID 17353931]; TTYH3 (BioGRID) [PMID 33961781]; UBQLN2 (IntAct/BioGRID) [PMID 32296183]; UNC93B1 (IntAct/BioGRID) [PMID 30833792]; VMA21 (BioGRID) [PMID 33961781].